# ZNF480 (zinc finger protein 480)

Organism: Homo sapiens
Source: ChEA3 tissue library, lung
Content: genes co-expressed with the factor in samples of this tissue

Co-expressed genes (300):
CCDC169, CYP46A1, AP002962.1, SRD5A1, POTEC, ZNF471, NXNL2, PCDHA4, IGFL4, ERVW-1, FBXO15, ZSCAN30, GADL1, ACSM2A, FAM228B, ZC3H11D, CFAP69, HTN1, MYLK3, MTRFR, UNC80, PGBD2, TBC1D32, L2HGDH, CCDC125,
KIAA1328, DYNAP, AL023806.1, C4BPB, CCDC122, ZNF670-ZNF695, PUS7L, FSIP2, EPPIN, LCLAT1, ZNF519, FRK, ALG11, CCDC144A, ZNF562, NOPCHAP1, MIPOL1, RP11-536C10.3, INTU, OPHN1, RDH16, PPIP5K2, TMEM212, NEDD4, CECR7,
ZNF780A, KPNA5, RP11-47I22.4, EYS, FAM241A, EFCAB3, SPTLC3, SLC22A25, CLN5, LDHAL6CP, TMEM182, TECRL, ACOT11, SULT1B1, PGM5P2, CYB5R4, AC008072.1, STK3, ASB3, XKR9, ADAM32, MAB21L3, B4GALNT2, FAM47E, MYORG,
FGF13, GSG1, KCNB1, RP11-749H20.3, GLIPR1L2, RP11-526A4.1, HTRA4, ORC4, ODF2L, CYB5R5, RP1-76C18.1, ZNF493, RP11-9J18.1, STK33, ATP9B, CHP2, CAPS2, PATE4, ADAMTSL3, UGT8, BLOC1S6, TBC1D8B, SHC4, PACRGL, ANKRD20A3P,
TMEM45A, SHPRH, RP11-153M7.3, CYSLTR1, UTS2B, REDIC1, WDPCP, INO80C, CCDC90B, PARP15, DPY19L2P2, RP11-484L7.2, LINC02898, RP11-308D16.2, ABCC9, DDHD1, RASEF, ATP10B, APOL4, ZNF37BP, TEX9, DNTTIP2, LRRTM4, SPATA6L, RPAP2,
HTN3, OR4A14P, RP5-1063M23.3, WTIP, RP11-10O17.1, EFCAB6, REXO1L1P, RP11-74M13.4, MED9, NME7, ANKRD20A8P, AKR1B15, RP11-402K9.1, FTO, HERC2P5, HERC2P8, RP11-307A17.2, CRYBB2P1, ZNF788P, CFAP54, CES3, SLCO1A2, SPINK9, MGAT4C, SKINT1L,
CCDC30, SPP2, TCTN1, SCART1, RGMA, CT476828.21, CT476828.5, C4orf36, SLC38A9, GNRHR2, USP33, DELEC1, GYG2P1, MORC4, NFX1, HELB, MCF2L2, CYP3A5, FOXD4L5, FAM221A, SERPINA10, DUX4L19, ZNF429, ASTN2, TPH2,
ZNF585A, CT476828.20, SHISA9, BBS5, TEX35, KLHL33, RP1L1, ZKSCAN3, RP5-1000K24.2, TBC1D29P, C2CD3, HLA-L, RPS6KA5, TCAF2, MROH7, TTC34, ADH4, CTD-2554C21.2, RPL3L, AC073333.1, C15orf40, METTL21A, TMEM192, SCD5, ASPA,
SULT1C5P, ABHD12B, REV3L, CCDC144BP, THUMPD1, KATNAL2, SLC35E3, CMSS1, RP11-192H23.4, ROCK1P1, HHLA1, RGSL1, UGGT2, CCDC148, TIGD1, DUX4L26, NIBAN3, CACNB4, ZNF124, COL28A1, AC009299.4, ASB4, ABCA9, SCRN3, ZNF445,
CDC27P1, USP6, NEGR1, FER, GTF2IP13, FAM120C, RP11-646I6.3, FERRY3, GALR1, RP11-432M8.5, GOLGA8F, KCNV1, AC008565.1, DNM1P51, PDE6A, CPN2, RAD51D, DNAJC10, HERC2P4, PCSK5, RP11-203I2.2, ACSM2B, ZNF280D, FGGY, ZNF705G,
TTC7B, OR11A1, FAM135B, NAV3, MTCO1P1, SFT2D2, ETFB, SLC14A2, TOGARAM2, TMEM106B, SYCP1, ATXN3, ZDHHC15, USP17L11, CFAP92, LRTM3, ZNF667, AL136097.1, MTARC1, KIAA2012, DNAH8, KIR3DX1, USH2A, AC004813.1, OPRM1,
PDE12, ELOC, ZNF675, ANKLE1, LCN15, LINC00680, EPB41L4A, ANKRD20A19P, ZNF793, SLC2A5, CDC27P3, TBCK, GRIN2B, KCNE4, PKD1L2, ZNF773, ANKRD30BP2, PDZD9, NAPG, CDH8, TCP10L3, MTO1, PEAK1, ZNF506, ANKEF1
